GO term: amino acid transaminase activity
Species: Bos taurus
Database: Gene Ontology annotations
Description: Transfer of an amino group from an amino acid to an acceptor, usually a 2-oxo acid.
Identifier: GO:0140385
Parent terms: is a transaminase activity
Child terms with annotated genes: L-aspartate:2-oxoglutarate transaminase activity (3); branched-chain-amino-acid:2-oxoglutarate transaminase activity (3); L-glutamine:D-fructose-6-phosphate transaminase (isomerizing) activity (2); aromatic-amino-acid:2-oxoglutarate transaminase activity (1); L-methionine:oxo-acid transaminase activity (2); beta-alanine:pyruvate transaminase activity (1); aromatic-amino-acid:glyoxylate transaminase activity (1); L-glutamine:phenylpyruvate transaminase activity (2); L-alanine:oxo-acid transaminase activity (5); L-cysteine:2-oxoglutarate transaminase activity (2); glycine:2-oxoglutarate transaminase activity (2)
Aspect: molecular function
Evidence codes: IEA electronic annotation

Genes annotated directly (1):
- AGXT2 (alanine--glyoxylate aminotransferase 2): enables, IEA

Further genes annotated to more specific terms (18):
A0AAA9S9L4, AADAT, AGXT, BCAT1, BCAT2, CISD1, GFPT1, GFPT2, GOT1, GOT1L1, GOT2, GPT, GPT2, KYAT1, LOC104968656, LOC785193, MGAT4A, TAT
